Organism: Rattus norvegicus
Source: Gene Ontology annotations
Aspect: molecular function
Evidence codes: IBA biological aspect of ancestor; IEA electronic annotation; IPI physical interaction; ISO sequence orthology; ISS sequence or structural similarity

Genes annotated directly (14):
- Baiap2 (BAR/IMD domain containing adaptor protein 2): enables, IPI with Atn1 PMID:10332026
- Ctbp1 (C-terminal binding protein 1): enables, IBA
- Ctbp2 (C-terminal binding protein 2): enables, IBA; IEA; ISO
- Ep300 (EP300 lysine acetyltransferase): enables, IPI with Crebbp PMID:15598887; ISO
- Foxo3 (forkhead box O3): enables, IPI with Ep300 PMID:22292478
- Hmga1 (high mobility group AT-hook 1): enables, ISS; ISO
- Hnf1a (HNF1 homeobox A): enables, IPI with Crebbp PMID:15598887
- Hnf4a (hepatocyte nuclear factor 4, alpha): enables, IPI with UniProtKB:P51843 PMID:19651776
- Klf4: enables, IPI with Ep300 PMID:21252119
- Nfe2l2: enables, IPI with Mafk PMID:16314513
- Nfya: enables, IPI with Ep300 PMID:21164521
- Nkx2-1 (NK2 homeobox 1): enables, IPI with Tdg PMID:11438542
- Sp1: enables, IPI with UniProtKB:A0ABK0LGW0 PMID:10362258; IEA; ISO
- Tp53 (tumor protein p53): enables, IPI with Ep300 PMID:21792911

Genes annotated directly: enables, ISO (23):
- Cbx3 (chromobox 3)
- Chd6 (chromodomain helicase DNA binding protein 6)
- Ctcf (CCCTC-binding factor)
- Ctnnb1 (catenin beta 1)
- Esr1 (estrogen receptor 1)
- Foxp1 (forkhead box P1)
- Foxp2 (forkhead box P2)
- Hdac2 (histone deacetylase 2)
- Hnf1b (HNF1 homeobox B)
- Lhx3 (LIM homeobox 3)
- Lmo2 (LIM domain only 2)
- Myc
- Nr1h4 (nuclear receptor subfamily 1, group H, member 4)
- Pax3 (paired box 3)
- Pax6 (paired box 6)
- Pparg (peroxisome proliferator-activated receptor gamma)
- Rfx5 (regulatory factor X5)
- Rora (RAR-related orphan receptor A)
- Rxra (retinoid X receptor alpha)
- Smarca4 (SWI/SNF related BAF chromatin remodeling complex subunit ATPase 4)
- Twist1
- Ube2i (ubiquitin-conjugating enzyme E2I)
- Zfp618 (zinc finger protein 618)

Genes annotated directly: enables, IEA; ISO (12):
Chd4, Creb3, Fos, Gata1, Gata2, Hand1, Jund, Nr5a1, Nr5a2, Pbx1, Smarcd3, Srebf1

Further genes annotated to more specific terms (96):
- Cnot2
- Per2 (period circadian regulator 2)
- Tead2
- Map3k7 (mitogen activated protein kinase kinase kinase 7)
- Rara (retinoic acid receptor, alpha)
- Ehmt2 (euchromatic histone lysine methyltransferase 2)
- Flywch1 (FLYWCH-type zinc finger 1)
- Zbtb16 (zinc finger and BTB domain containing 16)
- Rpl23 (ribosomal protein L23)
- Atxn3 (ataxin 3)
- Ahr (aryl hydrocarbon receptor)
- Nek6 (NIMA-related kinase 6)
- Nr3c2 (nuclear receptor subfamily 3, group C, member 2)
- Med6 (mediator complex subunit 6)
- Tp73 (tumor protein p73)
- Gata6 (GATA binding protein 6)
- Stat1
- Gata3 (GATA binding protein 3)
- Thrb (thyroid hormone receptor beta)
- Epas1 (endothelial PAS domain protein 1)
- Ezh2 (enhancer of zeste 2 polycomb repressive complex 2 subunit)
- Trerf1 (transcriptional regulating factor 1)
- Six3 (SIX homeobox 3)
- Cdc5l (cell division cycle 5-like)
- Bsn (bassoon (presynaptic cytomatrix protein))
- Trappc2 (trafficking protein particle complex subunit 2)
- Phf1 (PHD finger protein 1)
- Hdac6 (histone deacetylase 6)
- Lef1 (lymphoid enhancer binding factor 1)
- Zbtb17 (zinc finger and BTB domain containing 17)
- Creb1 (cAMP responsive element binding protein 1)
- Usp11 (ubiquitin specific peptidase 11)
- Hdac5 (histone deacetylase 5)
- Wiz (WIZ zinc finger)
- Zfp84 (zinc finger protein 84)
- Crebbp (CREB binding lysine acetyltransferase)
- Zbtb8a (zinc finger and BTB domain containing 8A)
- Nhlh2 (nescient helix loop helix 2)
- Runx3
- Nfatc1 (nuclear factor of activated T-cells 1)
- Tfam
- Rela (RELA proto-oncogene, NF-kB subunit)
- Atf7
- Tcf7l2
- Lcor (ligand dependent nuclear receptor corepressor)
- Eloc (elongin C)
- Med25 (mediator complex subunit 25)
- Smad4 (SMAD family member 4)
- Ets1
- Per3 (period circadian regulator 3)
- Ppara (peroxisome proliferator activated receptor alpha)
- Cit (citron rho-interacting serine/threonine kinase)
- Ppard (peroxisome proliferator-activated receptor delta)
- Zbtb7a (zinc finger and BTB domain containing 7A)
- Zbtb49 (zinc finger and BTB domain containing 49)
- Eed (embryonic ectoderm development)
- Suz12 (SUZ12 polycomb repressive complex 2 subunit)
- Nfkb1 (nuclear factor kappa B subunit 1)
- Tert (telomerase reverse transcriptase)
- Foxo1 (forkhead box O1)
- Cdk9 (cyclin-dependent kinase 9)
- Phf12 (PHD finger protein 12)
- Fam89b (family with sequence similarity 89, member B)
- Runx1
- Eno1 (enolase 1)
- Pclo (piccolo (presynaptic cytomatrix protein))
- Stat6
- Stat4
- Rorc (RAR-related orphan receptor C)
- Hdgf (heparin binding growth factor)
- Pgr (progesterone receptor)
- Nr1d1 (nuclear receptor subfamily 1, group D, member 1)
- Ctnnbip1 (catenin, beta-interacting protein 1)
- Hdac1 (histone deacetylase 1)
- Hand2 (heart and neural crest derivatives expressed 2)
- Bcl6
- Nr4a3 (nuclear receptor subfamily 4, group A, member 3)
- Ar (androgen receptor)
- Smad3 (SMAD family member 3)
- Per1 (period circadian regulator 1)
- Zfp568 (zinc finger protein 568)
- Mtf2
- Ehmt1 (euchromatic histone lysine methyltransferase 1)
- Med1 (mediator complex subunit 1)
- Thap7 (THAP domain containing 7)
- Bex2 (brain expressed X-linked 2)
- Gata4 (GATA binding protein 4)
- Elob (elongin B)
- Stk36 (serine/threonine kinase 36)
- Zfp644 (zinc finger protein 644)
- Hdac3 (histone deacetylase 3)
- Ccnt2 (cyclin T2)
- Hif1a (hypoxia inducible factor 1 subunit alpha)
- Six1 (SIX homeobox 1)
- Cdc37 (cell division cycle 37, HSP90 cochaperone)
- Hes1

GO term: transcription coregulator binding
Binding to a transcription coregulator, a protein involved in regulation of transcription via protein-protein interactions with transcription factors and other transcription regulatory proteins. Cofactors do not bind DNA directly, but rather mediate protein-protein interactions between regulatory transcription factors and the basal transcription machinery.
Identifier: GO:0001221
Parent terms: is a transcription factor binding
Child terms with annotated genes: transcription corepressor binding (61); transcription coactivator binding (59)
